GOBP_REGULATION_OF_GLUTAMATE_RECEPTOR_CLUSTERING
Homo sapiens, MSigDB 2026.2.Hs, GO biological process

regulation of glutamate receptor clustering

Exact source: GO:0106104

Members (8):
- ADAM22 (ADAM metallopeptidase domain 22)
- GIT1 (GIT ArfGAP 1)
- IQSEC2 (IQ motif and Sec7 domain ArfGEF 2)
- LGI1 (leucine rich glioma inactivated 1)
- PPFIA1 (PPFI scaffold protein A1)
- SHISA6 (shisa family member 6)
- SSH1 (slingshot protein phosphatase 1)
- ZDHHC2 (zDHHC palmitoyltransferase 2)
